# MP_DECREASED_PODOCYTE_NUMBER

Organism: Mus musculus
Source: MSigDB 2026.2.Mm, Mammalian Phenotype Ontology

reduced number of the modified epithelial cells of the visceral layer of the Bowman capsule in the renal corpuscle

Members (9):
- Tnfaip2 (tumor necrosis factor, alpha-induced protein 2)
- Crim1 (cysteine rich transmembrane BMP regulator 1)
- Ccni (cyclin I)
- Magi2 (membrane associated guanylate kinase, WW and PDZ domain containing 2)
- Pdgfrb (platelet derived growth factor receptor, beta polypeptide)
- Cd151 (CD151 antigen)
- Actn4 (actinin alpha 4)
- Gdnf (glial cell line derived neurotrophic factor)
- Arhgdia (Rho GDP dissociation inhibitor alpha)

Exact source: MP:0011753
